Organism: Nakaseomyces glabratus CBS 138
Source: Gene Ontology annotations (part 2 of 2)
Aspect: molecular function
Further genes annotated only to more specific terms: 2576
Evidence codes: ND no data

Genes annotated directly: enables, ND, continued:
CAGL0B04609g, RDN18-1.3, CAGL0C02475g, CAGL0L00517g, CAGL0L10956g, CAGL0G09625g, CAGL0J03542g, CAGL0K01089g, CAGL0L08492g, CAGL0I04202g, CAGL0M07205g, CAGL0F05049g, CAGL0D06154g, CAGL0E05962g, CAGL0A02486g, KRE1, CAGL0K03773g, CAGL0C03179g, CAGL0L07480g, CAGL0G07205g, CAGL0B03179g, CAGL0M03663g, PEX25, CAGL0G01848g, RDN58-1.2,
CAGL0M04499g, CAGL0G09273g, CAGL0G04587g, CAGL0G03025g, CAGL0M10527g, CAGL0E03762g, CAGL0A03146g, BMH1(A), CAGL0K01793g, CAGL0J00825g, FES1, CAGL0L03960g, CAGL0M11104g, CAGL0I06006g, CAGL0L05258g, CAGL0J07964g, CAGL0K12914g, CAGL0H05313g, CAGL0J02002g, CAGL0K01639g, MET4, CAGL0K07205g, CAGL0K08822g, CAGL0M11605r, CAGL0C03025g,
CAGL0J08591g, CAGL0I09548g, CAGL0K03597g, CAGL0J03245g, CAGL0L02827g, CAGL0E06094g, CAGL0L03542g, CAGL0E03542g, CAGL0M11946g, CAGL0M11236g, CAGL0F08613g, CAGL0J03344g, CAGL0M06193g, CAGL0L12848g, CAGL0K05390g, CAGL0K06347g, GAP1, CAGL0E01221g, GPR1, CAGL0C00968g, CAGL0C04169g, CAGL0E00671g, NIT3, OPI1, CAGL0H07799g,
CAGL0M09295g, CAGL0M03905g, CAGL0F07271g, CAGL0H07645g, CAGL0K01155g, CAGL0J07678g, CAGL0C01463g, SCM4, DYS1, CAGL0M05225g, CAGL0E04548g, MRI1, CAGL0M12012g, CAGL0E00649g, CAGL0M10505g, CAGL0G00869r, CAGL0H01023g, MET3, TPD3, CAGL0J04334g, CAGL0I02288g, CAGL0M05335g, CAGL0B01589g, CAGL0L12232g, CAGL0G06798g,
CAGL0D05214g, ACT1, CAGL0I03234g, CAGL0I09438g, MCM16, CAGL0G03333g, CAGL0D01672g, CAGL0K12056g, CAGL0M12364g, CAGL0G07601g, CAGL0J02376g, CAGL0K08470g, CAGL0J11396g, MSN2, CAGL0B04477g, CAGL0M03135g, CAGL0E06072g, CAGL0K03685g, CAGL0A02002g, CAGL0I04704r, CAGL0D03256g, CAGL0L04752g, CAGL0L07634g, CAGL0B01595g, AWP10,
CAGL0I04642g, CAGL0C05577g, CAGL0M06149g, CAGL0C00715g, CAGL0I02046g, GVP36, CAGL0L13134g, CAGL0L04488g, CAGL0H07337g, CAGL0M06985g, CAGL0E01485g, CAGL0C05313g, CAGL0K06435g, CAGL0D02310g, CAGL0A03454g, CAGL0B02755g, CAGL0M13101g, CAGL0J06116g, CAGL0K05269g, CAGL0B00880g, CAGL0I07205g, CAGL0M00660g, CAGL0H02541g, CAGL0M05878r, CAGL0H05731g,
CAGL0J04752g, CAGL0A02926g, CAGL0K02915g, CAGL0F08745g, CAGL0G05269g, CAGL0L10692g, CAGL0L05896g, CAGL0I00968g, CAGL0L01221g, CAGL0K08382g, CAGL0F04763g, CAGL0A03927g, CAGL0J01661g, CAGL0B01859g, CAGL0F02013g, CAGL0L09757g, CAGL0A02860g, CAGL0M10637g, CAGL0M04741g, CAGL0M01650g, CAGL0F06457g, CAGL0G03223g, CAGL0M03641g, CAGL0M05467g, FPR3,
RDN5-1, CAGL0E00187g, CAGL0K04235g, AWP12, EPA14a, CAGL0B03113g, CAGL0C03003g, CAGL0B04103g, CAGL0L02453g, CAGL0E02717g, CAGL0J01199g, RPH1, CAGL0G02541g, ERG27, CAGL0K00539g, CAGL0A00253g, CAGL0L12694g, CAGL0D04884g, CAGL0E03784g, CAGL0M11792g, ARV1, CAGL0F02695g, CAGL0E06182g, CAGL0M11000g, CAGL0M04719g,
CAGL0J07348g, STE12B, CAGL0F09185g, CAGL0K07051g, AFT2, CAGL0F05489g, UGP1, CAGL0K09988g, CAGL0C00561g, CAGL0H09922g, CAGL0K11110g, YHI1, CAGL0C03311g, FET4, CAGL0B03267g, NMT1, CAGL0G03685g, CAGL0M05885g, TIF34, CAGL0H09702g, CAGL0D00506g, CAGL0G06600g, CAGL0D03652g, CAGL0B04675g, CAGL0J10318g,
PWP4, CAGL0D00660g, CAGL0L02431g, CAGL0L02541g, CAGL0K12166g, CAGL0I07425g, CAGL0F04345g, CAGL0J03960g, CAGL0I04268g, CAGL0J07876g, CAGL0G05522g, CAGL0K06281g, CAGL0I08811g, CAGL0C02849g, CAGL0H09988g, CAGL0K11968g, CAGL0M00572g, CAGL0H06622g, CAGL0I06072g, CAGL0A01540g, CAGL0L09911g, CAGL0E02959g, CAGL0G04829g, CAGL0G00858g, CAGL0H01177g,
CAGL0I03256g, CAGL0C03696g, CAGL0I00704g, CAGL0I06710g, CAGL0H10274g, CAGL0H07491g, CAGL0L00429g, PSE1, CAGL0L03762g, CAGL0M08096g, YPS1, CAGL0H07117g, CAGL0L05170g, CAGL0M13717g, CAGL0K01243g, CAGL0F01331g, CAGL0M09933g, CAGL0J10692g, CAGL0C04939g, CAGL0C00781g, CAGL0J00165g, CAGL0H07381g, CAGL0E02893g, CAGL0H09658g, CAGL0H07227g,
CAGL0L04950g, CAGL0F03047g, CAGL0L04884g, CAGL0D06094g, CAGL0J04466g, CAGL0G02167g, CAGL0M04873g, CAGL0M08668g, CAGL0F08877g, CAGL0A00913g, CAGL0H10472g, CAGL0G07513g, CAGL0F04103g, CAGL0C01573g, CAGL0B03971g, PHO81, CAGL0I03542g, CAGL0M02167g, CAGL0L05082g, CAGL0G00660g, CAGL0M09867g, CAGL0L05016g, CAGL0E01441g, CAGL0L02189g, CAGL0L03696g,
CAGL0A01672g, TRX3, CAGL0M09130g, CAGL0J05786g, CAGL0M14091g, CAGL0G02233g, PET117, CAGL0K02453g, CAGL0H02519g, CAGL0I07249g, CAGL0K08338g, CAGL0K02365g, CAGL0H01397g, CAGL0K01969g, CAGL0A01914g, CAGL0I01650g, DOG2, CAGL0L06996g, CAGL0A00891g, CAGL0I09394g, URA5, CAGL0G06380g, CAGL0L09647g, CAGL0E03223g, EPA13,
CAGL0L12936g, CAGL0J07832g, CAGL0J01774g, CAGL0M08162g, CAGL0K03883g, CAGL0G09174g, PIR5, CAGL0I01210g, CAGL0D06578g, CAGL0H02827g, CAGL0D00726g, CAGL0K05445g, CAGL0H09482g, CAGL0M07697r, CAGL0C02623g, CAGL0L01001g, CAGL0L10164g, CAGL0D02046g, CAGL0G09108g, EUG1, CAGL0I10626g, CAGL0G02717g, PWP5, CAGL0G08822g, CAGL0G08382g,
CAGL0H05973g, CAGL0M00616g, CAGL0F02513g, CAGL0J11418g, CAGL0B00462g, CAGL0G02211g, CAGL0F05511g, CAGL0L11066g, CAGL0M04851g, CAGL0J03938g, LEM3, CAGL0M11726g, SWI5, SHB17, CAGL0C02057g, CAGL0K04147g, MNP1, DIG1, AED2, CAGL0H05159g, CAGL0B03520r, CAGL0A03355r, CAGL0J02794g, CAGL0M03366g, CAGL0D01606g,
CAGL0M01848g, CAGL0F07469g, CAGL0H05643g, CAGL0E04026g, CAGL0I04950g, CAGL0J04884g, CAGL0H00935g, CAGL0I04444g, CAGL0J09790g, CAGL0F00869g, CAGL0F04125g, CAGL0K12606g, CAGL0D04642g, CAGL0F02651g, CAGL0G04631g, CAGL0C00869g, CAGL0L05830g, CAGL0H03223g, CAGL0J07920g, CAGL0D03696g, CAGL0K04675g, CAGL0G04191g, CAGL0I09328g, CAGL0M10747g, CAGL0K08008g,
CAGL0H02563g, CAGL0F09141g, CAGL0A03883g, CAGL0E00605g, CAGL0J05918g, CAGL0I02706g, CAGL0J02618g, CAGL0J04026g, CAGL0F09251g, CAGL0K03179g, CAGL0K08206g, CAGL0K11319g, CAGL0L03894g, CAGL0M09086g, CAGL0C05467g, CAGL0D03102g, CAGL0H00781g, CAGL0J08437g, CAGL0L00341g, CAGL0J11374g, CAGL0J08712g, CAGL0G04411g, CAGL0E02497g, CAGL0L04466g, CAGL0I10967g,
CAGL0M11088g, CAGL0G02849g, CAGL0I06138g, CAGL0J02128g, CAGL0I10296g, CAGL0D02860g, CAGL0D03784g, CAGL0B02167g, CAGL0L05368g, CAGL0I06666g, CAGL0E03938g, CAGL0M07073g, CAGL0J06578g, CAGL0I08437g, CAGL0G00143g, CAGL0B04411g, CAGL0I05060g, CAGL0A04081g, CAGL0H09768g, CAGL0K10906g, CAGL0I03212g, CAGL0B02057g, CAGL0K10802r, CAGL0L03938g, CAGL0F05467g,
CAGL0I01386g, CAGL0L10494g, CAGL0J02860g, CAGL0L02981g, CAGL0B02541g, CAGL0I00506g, CAGL0K08041r, CAGL0M11770g, CAGL0M11528g, CAGL0C02673g, CAGL0F04587g, CAGL0I05478g, CAGL0K04499g, HOM3, CAGL0J06622g, IME1, CAGL0B00682g, CAGL0K04466r, CAGL0H02937g, CAGL0M08646g, CAGL0M14003g, ANC1, CAGL0I07293g, CAGL0L11154g, SDH4,
CAGL0E05214g, CAGL0L07095r, CAGL0B00660g, CAGL0J05808g, CAGL0K00308r, CAGL0L08068g, CAGL0I09196g, CAGL0C02761g, CAGL0H10516g, CAGL0E04686g, CAGL0M07693r, CAGL0M13365g, CAGL0H05423g, CAGL0H07909g, CAGL0J09702g, CAGL0K11000g, CAGL0M03553g, CAGL0G08932g, CAGL0D01980g, MEP2, CAGL0F07799g, CAGL0K06765g, CAGL0M02321g, CAGL0M13607g, CAGL0A04532r,
CAGL0H01749g, CAGL0F06963g, CAGL0D06050g, CAGL0K12584g, CAGL0L00957g, CAGL0H05027g, CAGL0L03784g, CAGL0A01694g, CAGL0G01892g, CAGL0F01661g, CAGL0M11330g, CAGL0I10813g, CAGL0K02717g, CAGL0K06105g, SET5, CAGL0F08679g, CAGL0M04587g, CAGL0G05984g, CAGL0L03476g, CAGL0G08338g, CAGL0K11044g, CAGL0M06853g, CAGL0K09856g, CAGL0L07953g, CAGL0G01188g,
CAGL0I10224g, CAGL0L08712g, CAGL0G07843g, CAGL0K08074g, CAGL0M07315g, CAGL0L02871g, SNF6, CAGL0G07535g, CAGL0G07447g, CAGL0M09889g, CAGL0H07931g, CAGL0K02519g, CAGL0J11616g, CAGL0J07942g, CAGL0C00946g, CAGL0L02739g, CAGL0L04136g, CAGL0D03916g, CAGL0I02112g, CAGL0J10010g, CAGL0I01980g, PDR16, CAGL0I05098g, CAGL0C02937g, CAGL0D04394g,
CAGL0E00847g, CAGL0F02343g, CAGL0E00935g, CAGL0M07227g, CAGL0H00330g, CAGL0M11682g, CAGL0C02827g, HIS3, CAGL0M13211g, CAGL0M10021g, CAGL0G00864r, CAGL0C05489g, CAGL0D01430g, CAGL0G06776g, CAGL0G06446g, CAGL0J06930g, CAGL0F03641g, CAGL0M05137g, HSP12, CAGL0F04829g, CAGL0J01529g, CAGL0H04169g, CAGL0M06875g, CAGL0I05412g, CAGL0H05269g,
CAGL0A04521g, CAGL0J02332g, CAGL0E02211g, CAGL0L06864g, CAGL0F01617g, FMP29, CAGL0H03113g, CAGL0G05203g, CAGL0D06336g, CAGL0G08646g, CAGL0G09064g, CAGL0L03608g, CAGL0M09493g, CAGL0D00990g, CAGL0F03289g, CAGL0L01353g, CAGL0M04631g, CAGL0H09680g, CAGL0H02849g, CAGL0I09174g, CAGL0H00704g, POM152, RCN2, CAGL0H02673g, CAGL0G06248g,
CAGL0C00836g, CAGL0L04334g, CAGL0G07821g, CAGL0K09823g, CAGL0D02420g, CAGL0L06204g, CAGL0M07700g, CAGL0D01628g, CAGL0M06413g, CAGL0D03146g, CAGL0H10076g, CAGL0I02090g, CAGL0A02728g, CAGL0G05357g, CAGL0K00451g, CAGL0G09867g, CAGL0K03003g, CAGL0D02101r, CAGL0H08888g, CAGL0J09658g, TAL1, CAGL0C04367g, CAGL0C04851g, FLC2, CAGL0G06050g,
EMI1, CAGL0G00968g, CAGL0M00462g, CAGL0A04719g, CAGL0C02365g, CAGL0L11836g, ACP1, CAGL0E05522g, CAGL0L08756g, CAGL0M08536g, PHM3, CAGL0I09482g, CAGL0M08558g, CAGL0M11652r, CAGL0M02607g, CAGL0D00396g, CAGL0H09460g, CAGL0I02794g, CAGL0M13959g, SUN4, CAGL0F08305g, MUK1, CAGL0F02761g, CAGL0K02695g, CAGL0H06468r,
CAGL0B04785g, CAGL0D04070g, CAGL0F07953g, CAGL0I10538g, CAGL0H06611g, CAGL0M03355g, CAGL0M02541g, CAGL0I00462g, CAGL0A04323g, CAGL0J01419g, CAGL0K08272g, CAGL0I02464g, CAGL0M11044g, CAGL0I00440g, FPR1, CAGL0K03245g, CAGL0F06611g, CAGL0D02150g, CAGL0L06358g, CAGL0A00297g, CAGL0E00165g, RPS11B, CAGL0L01551g, CAGL0I08547g, PHM8,
CAGL0F05775g, CAGL0H02277g, RDN18-1.6, CAGL0K05489g, CAGL0H08800g, CAGL0I11000g, CAGL0B03817g, CAGL0I03102g, CAGL0E01001g, CAGL0K08888g, CAGL0G09218g, GET2, CAGL0I06424g, CAGL0I05302g, GIN3, CAGL0B04939g, CAGL0L09372g, CAGL0H05687g, CAGL0F05071g, CAGL0H05203g, CAGL0L07788g, CAGL0M10659g, CAGL0K04598r, CAGL0C01881g, CAGL0J08393g,
CAGL0H03927g, CAGL0E01155g, CAGL0G02123g, CAGL0C04961g, CAGL0M03971g, CAGL0J08349g, CAGL0H10202g, SRO7, CAGL0F03487g, CAGL0M05379g, ATG11, CAGL0M10065g, CAGL0I01232g, CAGL0H10296g, COX6, CAGL0M11858g, CAGL0M06545g, CAGL0H07073g, CAGL0K11132g, PIR2, CAGL0G09845g, CAGL0M04675g, CAGL0A02706g, CAGL0F05115g, CAGL0M11572g,
CAGL0L06930g, CAGL0H07557g, CAGL0B03773g, PWP3, CAGL0M02673g, CAGL0G04961g, CAGL0K04015g, CAGL0M13431g, CAGL0D05588g, CAGL0M04763g, CAGL0F06325g, CAGL0H07139g, CAGL0G05632g, CAGL0E02761g, CAGL0F02299g, CAGL0A04631g, CAGL0F07557g, CAGL0A02596g, CAGL0J00968g, EPA15, CAGL0L06490g, CAGL0I08481g, CAGL0H07623g, CAGL0K09042g, PEX8,
CAGL0G04785g, CAGL0J11880g, PEX5B, CAGL0E04422g, CAGL0L06446g, CAGL0H04719g, PHM1, CAGL0F05137g, CAGL0H10560g, CAGL0A03674g, CAGL0C05049g, CAGL0H05555g, CAGL0H05093g, CAGL0M07001g, CAGL0J08052g, RDN58-1.6, CAGL0F03091g, CAGL0C01133g, CAGL0J02464g, CAGL0I09460g, CAGL0L07590g, CAGL0F00231g, CAGL0G00330g, EPA19, CAGL0I10054g,
CAGL0F07997g, MID1, CAGL0M04961g, CAGL0D01650g, CAGL0I04004g, CAGL0L00803g, CAGL0L06292g, CAGL0M05401g, CAGL0A02277g, CAGL0D00902g, CAGL0D03036g, CAGL0H03465g, CAGL0L12210g, CAGL0H01045g, CAGL0K09746g, CAGL0D03300g, CAGL0L11638g, CAGL0I00726g, CAGL0H02299g, CAGL0K03982r, CAGL0M06611g, CAGL0H03201g, CAGL0B01100g, CAGL0J08657g, CAGL0K03047g,
CAGL0K04631g, CAGL0H07007g, CAGL0L10670g, CAGL0H00825g, CAGL0F08085g, CAGL0G05786g, CAGL0L00539g, CAGL0C00792g, CAGL0L02365g, CAGL0L02805g, CAGL0I00814g, CAGL0J06864g, CAGL0D05192g, CAGL0J09152g, PIR3, CAGL0M08228g, CAGL0I00990g, CAGL0M13475g, CAGL0F03267g, CAGL0D01276g, CAGL0G02783g, CAGL0G05467g, CAGL0J06160g, CAGL0J08008g, SPP1,
CAGL0M07425g, CAGL0G06622g, CAGL0I09042g, AWP6, CAGL0L01892r, CAGL0G00874r, CAGL0K02233g, CAGL0A00561g, CAGL0M09251g, CAGL0C00803g, CAGL0F04631g, CAGL0G06006g, CAGL0G05379g, CAGL0J00913g, CAGL0D04400g, CAGL0I04328g, CAGL0L08481g, CAGL0L07392g, CAGL0D04708g, CAGL0I10901g, CAGL0J10780g, CAGL0G02321g, SUR4, CAGL0M02277g, CAGL0F03663g,
CAGL0K03905g, ROX1, CAGL0A01089g, CAGL0H08844g, CAGL0H01485g, CAGL0M07695r, CAGL0G07381g, CAGL0L12298g, CAGL0D04862g, CAGL0L09603g, UBP3, SRP40, CAGL0H06171g, CAGL0C04565g, CAGL0K10758g, CAGL0K03025g, CAGL0M11418g, CAGL0J11110g, CAGL0L05412g, CAGL0C05401g, CAGL0B02299g, CAGL0L01309g, ECM7, CAGL0L12122g, CAGL0H07051g,
CAGL0H01419g, CAGL0G06358g, CAGL0L04444g, CAGL0M07029g, CAGL0G06160g, CAGL0M01562g, RDN5-1.7, CAGL0F00891g, CAGL0F03333g, CAGL0B00440g, CAGL0A03344g, CAGL0H03421g, CAGL0H02321g, CAGL0M03564r, CAGL0K08426g, PEX11, CAGL0I01188g, CAGL0J05874g, CAGL0L01749g, HMX1, SEC53, SEC14, TEC1, BRE5, CAGL0H10340g,
CAGL0I06941g, CAGL0D00836g, CAGL0D01804g, PUP1, MDM34, CAGL0J06512g, CAGL0B00330g, CAGL0C03674g, CAGL0K03333g, CAGL0G07997g, CAGL0K10692g, CAGL0I10125g, CAGL0F02057g, CAGL0C02167g, CAGL0E03366g, CAGL0H04103g, CAGL0A03784g, CAGL0I09592g, CAGL0L06688g, CAGL0D00946g, ACE2, CAGL0J06754g, CAGL0G03069g, CAGL0A02508g, CAGL0H08349g,
CAGL0M05995g, CAGL0K12298g, CDC34, CAGL0M04653g, CAGL0G08195g, CAGL0M03113g, RDN18-1.7, CAGL0L02211g, CAGL0K04895g, PHO87, CAGL0M10483g, CAGL0G07293g, CAGL0A00825g, BCR1, CAGL0A01562g, CAGL0J08118g, CAGL0M01166g, CAGL0G07529g, CAGL0I06490g, CAGL0L12496g, CAGL0H01331g, CAGL0L04840g, CAGL0I07909g, CAGL0H08459g, CAGL0J00132g,
CAGL0G01628g, CAGL0L08910g, CAGL0M05929g, CAGL0I00209g, CAGL0I07073g, CAGL0G01386g, CAGL0F07711g, CAGL0D04180g, CAGL0H04961g, CAGL0J01155g, CAGL0D05566g, CAGL0E05258g, CAGL0K08250g, CAGL0D04840g, CAGL0E06116g, CAGL0M04037g, CAGL0M00902g, CAGL0M04895g, CAGL0D06534g, AWP3b, CAGL0M05871r, CAGL0K05225g, CAGL0K06303g, CAGL0I09130g, CAGL0C01177g,
CAGL0G08778g, CAGL0K03927g, CAGL0I04906g, CAGL0K10898r, DSS4, CAGL0D01584g, CAGL0G09779g, CAGL0L01023g, CAGL0L10015g, CAGL0G07755g, CAGL0K04697g, CAGL0G08558g, CAGL0B02137r, CAGL0M12001g, CAGL0D06204g, CAGL0H06105g, CAGL0M07691r, CAGL0E01595g, CAGL0J06952g, CAGL0G01078g, CAGL0J06688g, SDA1, CAGL0D00143g, CAGL0L10092g, CAGL0H02343g,
CAGL0K01045g, CAGL0L11000g, CAGL0F07117g, CAGL0J10098g, CAGL0K11836g, CAGL0J01727g, RDN58-1, CAGL0E02387g, CAGL0G09691g, CAGL0J10362g, CAGL0J06138g, CAGL0J11506g, BAR1, RTA1, CWP1.1, CAGL0M12793g, CAGL0M08888g, COX12, CAGL0K09878g, CAGL0I09658g, CAGL0M03157g, CAGL0M11374g, CAGL0A01958g, CAGL0K08036r, SET3,
CAGL0M03311g, CAGL0L03916g, CAGL0D02024g, CAGL0I03036g, CAGL0K09262g, CAGL0K09152g, CAGL0E00451g, CAGL0H01144g, CAGL0H01793g, CAGL0H04499g, CAGL0L04070g, RED1, CAGL0K07337g, CAGL0C00858g, CAGL0G00484g, RDN25-1.2, CAGL0B04059g, CAGL0H05797g, CAGL0K10516g, CAGL0M11902g, CAGL0K01001g, MSN4, CAGL0L12870g, CAGL0F07051g, RDN25-1.5,
CAGL0C01331g, REC8, CAGL0L03179g, NUF2, CAGL0H04543g, CAGL0C02013g, CAGL0J08074g, CAGL0I08855g, CAGL0E03311g, CAGL0F04873g, EPA23, CAGL0E04224g, CAGL0G02057g, CAGL0K09482g, CAGL0F05731g, BPL1, CAGL0M08844g, CAGL0K00407g, RDN25-1, CAGL0L09823g, CAGL0H08525g, CAGL0F00473g, CAGL0F06655g, CAGL0L01441g, CAGL0L04832g,
CAGL0C03740g, CAGL0G09295g, CAGL0L00297g, CAGL0M04389g, CAGL0J08371g, CAGL0G04675g, CAGL0G02365g, CAGL0L05918g, CAGL0C02497g, CAGL0K10714g, CAGL0H04147g, CAGL0I01034g, CAGL0M11286g, CAGL0M02717g, CAGL0D05676g, CAGL0F07689g, ASK10, CAGL0D02018g, CAGL0K06897g, CAGL0G04763g, CAGL0B02101g, CAGL0J09724g, CAGL0M11924g, CAGL0M07007g, CAGL0M08552g,
CAGL0C00825g, SPT20, CAGL0F06699g, CAGL0I02398g, CAGL0L02343g, CAGL0J00187g, CAGL0E02167g, CAGL0D00880g, CAGL0K08734g, CAGL0H01705g, CAGL0C05225g, CAGL0I03388g, CAGL0L12584g, CAGL0M09537g, EPA7, CAGL0H06545g, CAGL0H03817g, CAGL0C02871g, CAGL0G07018g, CAGL0H00352g, CAGL0E00979g, CAGL0K00495g, CAGL0K04708g, CAGL0L00157g, CAGL0M02343g,
CAGL0B01617g, VHR1, CAGL0G02343g, CAGL0G04565g, CAGL0J07282g, CAGL0L10604g, CAGL0K02321g, CAGL0I04774g, CAGL0M05621g, CAGL0J06380g, CAGL0G05181g, CAGL0K01903g, CAGL0J07018g, CAGL0G02535g, CAGL0E04862g, RDN25-1.8, CAGL0M13277g, CAGL0L00451g, CAGL0C03575g, FKS1, CAGL0L01881g, CAGL0I04510g, CAGL0E05478g, CAGL0J02024g, CAGL0I07887g,
CAGL0B04037g, CAGL0F04521g, CAGL0D02596g, CAGL0H05181g, ATF2, CAGL0J02992g, CAGL0L11220g, CAGL0J01331g, MET13, PWP1, CAGL0M01430g, CAGL0I02508g, CAGL0F03773g, CAGL0G06116g, CAGL0J09900g, CAGL0F09163g, KRE29, CAGL0L05324g, CAGL0F01089g, CAGL0D00748g, CAGL0H00220g, CAGL0E02057g, APL2, CAGL0K09504g, CAGL0H00594g,
CAGL0F03443g, CAGL0M12474g, CAGL0J11462g, CAGL0A04125g, CAGL0H04455g, CAGL0A02046g, CAGL0H02497g, CAGL0M05665g, CAGL0I08591g, CAGL0D04158g, RDN25-1.4, CAGL0B00528g, CAGL0B00814g, CAGL0M07744g, CAGL0D00682g, CAGL0L08044r, CAGL0I09768g, CAGL0A00539g, CAGL0K12364g, CAGL0M08954g, CAGL0I03520g, CAGL0H05863g, CAGL0H03333g, CAGL0H05951g, CAGL0L05742g,
CAGL0G08107g, CAGL0D06380g, CAGL0J05852g, CAGL0I01628g, CAGL0K04873g, CAGL0I09262g, CAGL0D03630g, CAGL0L09889g, CAGL0I08085g, CAGL0D04246g, LSP1, CAGL0G01452g, CAGL0D05764g, CAGL0C01991g, CAGL0L13288g, CAGL0J05368g, CAGL0H04345g, CAGL0M02497g, CAGL0I01056g, AED1, AWP7, CAGL0L10978g, CAGL0M11660g, CAGL0H10098g, CAGL0A01001g,
CAGL0J00297g, CAGL0F03261g, CRZ1, CAGL0D03212g, PEP1, SWM1, CAGL0M06303g, CPR1, CAGL0G09559g, CAGL0I06919g, CAGL0J03476g, CAGL0A03993g, CAGL0I09856g, CAGL0H06743g, CAGL0D02552g, CAGL0H03729g, CAGL0M03421g, CAGL0M03465g, CAGL0M05027g, GRX7, SIN3, CAGL0F06545g, CAGL0M02101g, CAGL0M10373g, CAGL0D00220g,
CAGL0G09680r, CAGL0D06226g, CAGL0E04466g, CAGL0A03586g, CAGL0B00616g, CAGL0K09680g, CAGL0M03289g, CAGL0J08976g, CAGL0I00374g, CAGL0M07139g, RTG2, CAGL0L01991g, CAGL0G05962g, CAGL0H10538g, CAGL0F07425g, CAGL0M09955g, CAGL0L03245g, CAGL0K00957g, CAGL0L10890g, CAGL0F08789g, CAGL0E02299g, RPP0, CAGL0D03498g, CAGL0H06732g, CAGL0G09086g,
CAGL0D02134g, CAGL0M04543g, CAGL0H06127g, MDM12, CAGL0H02491g, MET12, CAGL0M13255g, CAGL0J11022g, CAGL0H00957g, CAGL0B03223g, CAGL0F07403g, CAGL0D01540g, CAGL0J10406g, CAGL0A01892g, CAGL0I00880g, CAGL0M05593g, CAGL0K11880g, CAGL0B01078g, CAGL0G08954g, CAGL0M10263g, CAGL0L02585g, CAGL0B03311g, SAC7, CAGL0J06088g, CAGL0H00550g,
CAGL0I08965g, CAGL0C02739g, CAGL0D02970g, CAGL0E03740g, CAGL0K10626g, CAGL0B00594g, CAGL0B04829g, CAGL0F07645g, CAGL0F01903g, CAGL0D04466g, CAGL0J10428g, CAGL0M08976g, CAGL0B01463g, CAGL0G01276g, CAGL0J11726g, AWP8, CAGL0F05533g, RDN58-1.7, CAGL0L11616g, CAGL0M11968g, CAGL0K10186g, CAGL0H01606g, CAGL0K11363g, PHO23, CAGL0C00605g,
CAGL0J04312g, GCN4, CAGL0M11880g, CAGL0H04691g, CAGL0G00792g, RSB1, CAGL0F02739g, CAGL0M03305g, CAGL0D00440g, CAGL0M13409g, CAGL0I04026g, CAGL0K11682g, CAGL0E02981g, CAGL0L10384g, CAGL0C02431g, CAGL0J07304g, CAGL0G04983g, CAGL0F05093g, CAGL0M05973g, CAGL0F01551g, CAGL0I09680g, CAGL0B01771g, CAGL0D03322g, CAGL0L11286g, CAGL0E04818g,
MED2, CAGL0C01325g, CAGL0M12210g, CAGL0I05934g, CAGL0L10648g, CAGL0H10010g, CAGL0G10087g, CAGL0H09394g, INO1, CAGL0L02101g, CAGL0J02530g, CAGL0J04906g, CAGL0I04972g, CAGL0F02915g, CAGL0F07447g, CAGL0L13024g, CAGL0M12188g, SLG1, CAGL0L13200g, CAGL0D04834g, CAGL0K05203g, CAGL0M13453g, CAGL0A00165g, CAGL0M02057g, CAGL0E03267g,
CAGL0C01749g, CAGL0H05005g, CAGL0G02277g, ERG2, RIX1, CAGL0K03641g, CAGL0K09284g, CAGL0M09614g, CAGL0K03949g, CAGL0G06644g, CAGL0K06380g, CAGL0G05027g, CAGL0M00264g, CAGL0H09548g, CAGL0H02167g, CAGL0E01639g, CAGL0G05808g, CAGL0A00319g, CAGL0E03003g, CAGL0J11352g, CAGL0L06732g, CAGL0E01309g, CAGL0J02442g, GLM6, CAGL0K05401g,
MDM10, CAGL0E03421g, CAGL0G07887g, CAGL0M04279g, CAGL0H08756g, CAGL0I02244g, CAGL0M10238r, NUD1, CAGL0I00616g, CAGL0M06171g, CAGL0I09966g, EPA14b, CAGL0B01551g, CAGL0G09999g, CAGL0H05841g, CAGL0K06633g, RPN4, CAGL0B03861g, CAGL0I00836g, CAGL0E02255g, CAGL0F08393g, CAGL0J05544g, CAGL0K05753g, RDN5-1.2, CAGL0M12639g,
CAGL0L03113g, CAGL0J09416g, CAGL0L07766g, CAGL0K10362g, CAGL0F04301g, CAGL0H05929g, CAGL0M03707g, CAGL0D05456g, CAGL0J11682g, CAGL0D04818g, ALG6, CKB1, CAGL0L06468g, CAGL0H03179g, CAGL0K12518g, CAGL0K04719g, CAGL0M09273g, MCX1, CAGL0J04994g, CAGL0L04928g, CAGL0M07685r, CAGL0G07777g, CAGL0L07568g, CAGL0M06457g, CAGL0G01474g,
CAGL0G04521g, CAGL0L07920g, SPO72, CAGL0E04488g, CAGL0H05115g, CAGL0D02332g, CAGL0L09845g, CAGL0C04213g, CAGL0J11198g, CAGL0E06270g, CAGL0F04092g, CAGL0J01699g, CAGL0J11814g, CAGL0B01375g, CAGL0H00616g, CAGL0G08294g, RDN5-1.3, CAGL0K10120g, CAGL0L01683g, CAGL0A03806g, CAGL0M01056g, CAGL0E06160g, CAGL0C00253g, GAS3, CAGL0L08206g,
IPT1, CAGL0G01298g, CAGL0L08536g, CAGL0J01265g, PEX17, CAGL0G05566g, CAGL0I00924g, CAGL0M03201g, CAGL0B02673g, CAGL0D01474g, CAGL0I05984g, RDN18-1, CAGL0H08129g, CAGL0I10560g, CAGL0L12892g, GAS5, CAGL0H06281g, CAGL0I01914g, CAGL0J09174g, CAGL0F04235g, URA7, CAGL0A01111g, ROM2

GO term: molecular_function
A molecular process that can be carried out by the action of a single macromolecular machine, usually via direct physical interactions with other molecular entities. Function in this sense denotes an action, or activity, that a gene product (or a complex) performs.
Identifier: GO:0003674
Synonyms: molecular function
Child terms with annotated genes: cytoskeletal motor activity (9); catalytic activity (1226); signal sequence receptor activity (5); structural molecule activity (87); transporter activity (185); binding (1627); electron transfer activity (16); antioxidant activity (14); protein folding chaperone (23); translation regulator activity (1); molecular transducer activity (3); molecular adaptor activity (257); molecular function regulator activity (74); molecular carrier activity (24); transcription regulator activity (111); general transcription initiation factor activity (19); molecular sequestering activity (2); fusogenic activity (1); ATP-dependent activity (180); RNA folding chaperone (1); protein-containing complex destabilizing activity (1); translation factor activity (17)
